male-female gamete recognition during double fertilization forming a zygote and endosperm
Arabidopsis thaliana, Gene Ontology annotations

The initial contact step made between the male gamete and the female gamete during double fertilization forming a zygote and endosperm. An example can be found in Arabidopsis thaliana.

Identifier: GO:0080173
Synonyms: male-female gamete recognition
Parent terms: is a cell-cell recognition; is a cellular process involved in reproduction in multicellular organism; part of fusion of sperm to egg plasma membrane involved in double fertilization forming a zygote and endosperm
Aspect: biological process
Evidence codes: IMP mutant phenotype

Genes annotated directly (2):
- ANK6 (Ankyrin repeat family protein): acts upstream of or within, IMP PMID:21123745
- AT3G02360 (6-phosphogluconate dehydrogenase family protein): acts upstream of or within, IMP PMID:26941195
